transcription corepressor activity
Candida albicans SC5314, Gene Ontology annotations

A transcription coregulator activity that represses or decreases the transcription of specific gene sets via binding to a DNA-binding transcription factor at a specific genomic locus, either on its own or as part of a complex. Corepressors often act by altering chromatin structure and modifications. For example, one class of transcription corepressors modifies chromatin structure through covalent modification of histones. A second class remodels the conformation of chromatin in an ATP-dependent fashion. A third class modulates interactions of DNA-bound DNA-binding transcription factors with other transcription coregulators.

Identifier: GO:0003714
Synonyms: transcription co-repressor activity
Parent terms: is a transcription coregulator activity
Aspect: molecular function
Evidence codes: IBA biological aspect of ancestor; IEA electronic annotation; IGI genetic interaction; IMP mutant phenotype; ISS sequence or structural similarity

Genes annotated directly (4):
- CAALFM_C601220CA (uncharacterized protein): enables, IEA; IBA
- RGT1 (Rgt1p): enables, IMP PMID:17605131
- SSN6 (transcription regulator): enables, ISS PMID:12581357
- URE2 (Ure2p): enables, IGI with SGD:S000005173 PMID:12177423; IEA

Genes annotated directly: enables, IBA (7):
CAALFM_CR09490WA, HIR3, HST1, OPI1, SIN3, SIR2, SWC4
